Gene set: ISL1 30127528 ChIP-Seq BE2C Human Brain Neuroblastoma
Species: Homo sapiens
Database: Enrichr library ChEA 2022
Study: PMID:30127528
Set type: target genes near binding peaks of a transcription factor in ChIP experiments
Resource: https://maayanlab.cloud/chea3/

Genes (776):
INSM2 GRK5 NRCAM TCF4 ZBTB18 PTPDC1 DBH LRRC7 GAST BCHE TM2D1 RHBDD1 NR3C1 SPATS2L SMIM30 KLHL1 TOMM70 LMO7 LDHA LMO4 TRIM16 CPNE4 OXCT1 DCAF10 LNPEP
UPP2 MYO3B MAB21L2 MAGED1 LMO3 ENOX1 FCER1A LRRTM2 BIN1 TNPO1 CDK5RAP2 SART3 APBA1 ETV1 ARRDC4 KDM4B STAC POPDC2 DOCK5 GSTP1 CTXN2 C6 MYO10 CNTN1 GARNL3
NT5DC2 LIMA1 ACOT11 DLG1 HNMT RPA3 GPER1 SH3TC2 NUMB DOCK7 CLVS1 RAPGEF4 FAM135B TLX2 HTR2B IBTK CS DRGX OTOR HABP2 SYT2 MARCHF11 VAMP3 CD47 SYBU
PLEKHM1 NBEA CRB1 POU2F1 HOXD13 FOXP1 FAR2 GRM8 SEMA5B SCN1A CCSER1 HNRNPL PTDSS1 ADCK1 MAPK10 LIN28B PBX3 MAP2 GFRA3 OSBPL3 TOGARAM1 IGF2BP3 LINGO4 CDH12 RUNX1T1
PAQR8 STMP1 MAP7 COPS7B PRPH STOM MBNL3 SVOPL SLC25A12 INO80C TLE4 AFM MACF1 BICC1 HTR1F TRAF4 HIGD1C FAM163A DCN BLID KBTBD2 SIPA1L1 PPP3CB ANKDD1B CDH19
ZMAT4 ERCC6 ZDBF2 IL13RA2 NOC2L ABAT LPAR5 DLEU7 CDK15 FEV EPB41L1 RNF216 SLC7A2 GBE1 DDC DIABLO SSUH2 EIF4G3 PDZRN3 ADGRD1 MYPN FRA10AC1 MMP7 MMRN1 CHD9
RYR2 ICA1 ZC3H12C FHL2 ARHGEF12 LSMEM1 PRL CLASP1 TMEM237 ELF2 HHAT CATSPERE RD3 MARCHF8 TRPM3 MBD5 CHRNA3 RNF19A PDIA6 COL10A1 RABL3 ABHD2 PPFIA4 CMPK2 FTO
ATXN7 ALCAM CATSPER3 GULP1 SLC12A8 CREB1 UGT2A1 KCTD7 TP53I11 SGK3 CNOT10 L1CAM DPYS ELMO1 CLCN5 ST6GALNAC5 ECT2 FAM167A SYNGR1 MICAL2 IL23R SRGAP2 NRXN1 KRT19 BAZ2B
ST7 MEIS2 PLEKHA7 FGL1 OBI1 P2RY6 AFF1 NUDT9 FGF1 LAMP5 ASB6 FAM124B ARID5B IFT57 ARPC2 SLAIN2 SERTAD4 STC1 TPM1 STARD13 MAGI3 KSR1 CADM1 UNC80 ZBTB16
EZH2 TMTC1 HDAC9 GPR22 XRCC5 CCNB3 MAP2K4 OR6S1 GSDME DNM3 ECM2 CEP250 TMEM232 NYAP2 WNK1 DNAJA2 SNX6 BCAS3 RBFOX3 SHD LPP ZNF792 EPB41 FMN1 HTR3B
SH3RF1 LSM11 JARID2 NRP1 EXOC4 PDPR OPRM1 FRMD6 MAPK1 TVP23C AKAP4 RPH3A LIG3 POU4F2 ZDHHC2 CHRNA9 BABAM2 CYB561 LOXHD1 CREB5 NFIA CHN1 SMG6 CASD1 TJP1
TCF12 MCC ATG5 EPHX2 CYP20A1 TTC9B KLHL13 LEPROTL1 MGP KCNK2 MYO1B PROKR1 GPBAR1 CHD6 CCDC68 BCAT2 DST LRIG1 TP53BP1 DOCK2 ZNF667 RNF139 DOCK4 DKK2 GLRX
KIAA0825 KIAA0319 ELAC1 AP2A2 CACNA2D3 EPOR UBR4 UGP2 NET1 SORL1 UBE3B LUM LIX1 KCNK15 P2RY12 IGFBPL1 ZBTB25 PLCB4 PPARGC1A PRKG1 B3GNT4 FMO1 GRWD1 PARM1 SHISAL2A
SOX5 HMBOX1 OLFM3 DNAJB8 TOM1L1 TENM3 OBP2A PCGF1 TSHZ2 SEMA3C BCL2L13 RPS6KA3 ABCG5 USP53 SMAD9 NKX6-1 TPH2 ACVR1 TNKS PDE4D RFX7 ATF7IP KBTBD7 GPRC5A TMEM45B
PIEZO2 VEZT DENND5B CAPNS2 XCL2 PHOX2B PAM LIMCH1 NELL1 PACSIN3 IRF2BP2 PIK3C2G PRG2 GPM6B GSTO1 KNL1 ABCB1 LAMB4 TPD52 SLC8A1 CBFA2T2 RIMS3 EYS TMCC1 NBEAL1
CEP126 KHDRBS3 KCND1 SAMD13 DEFB130A LRRN3 PLEKHA5 LPCAT2 ABHD13 CASP4 THEMIS ATP10D PKHD1 GCSAM PHF6 USP48 ZNF770 DIPK1A PRR14L ANKRD18A ZHX3 CELF1 DOCK10 SACM1L STAMBPL1
TYW1B KMT2C WWC2 TTC8 CDH9 MSRB2 EBF3 TET2 RAPGEF2 SHROOM3 CP ST3GAL6 GNG12 RGS7BP TNFRSF19 DNAH8 SUCNR1 ELOF1 IRF6 ATG12 FAM171B KCNH8 FBXO47 DAB1 FAM13A
HSPA8 ETFBKMT PIK3R3 ELAVL4 GNG2 PLPP4 RERE PKIA SORBS2 CADM2 CREB3L2 HAO1 CEP44 GPR83 AOPEP RALGAPB CLIP4 BDNF GALNT13 CAPN6 PPP1R12B WDR35 VPS13C PRRT4 FAM162B
ZNF219 ABCA12 PDZRN4 CRKL LEO1 RNF145 TNRC6C LMNTD1 SGIP1 RBMS3 ZNF217 GBP4 PLCH2 HTR4 SHMT2 CRTC2 UBA5 FRZB BLMH NADK2 DCDC2 NR2F1 NOMO3 TOX PCID2
SLC6A2 RFPL1 CHD1 SSPN CD36 DDR2 TMTC2 G3BP1 LYN PDE4B CAST IFNGR1 ATG4C BBS12 SEC24D NPEPPS FYN LMBR1 HAPLN1 ENC1 RP1L1 PDE2A PDSS2 KCNJ8 TMX4
SLC18A1 MPDZ FFAR2 VPS33B TUBB8 RGS5 TMEM244 UBR3 ENKUR IL19 ZNF713 PGAP1 PCDHAC2 STON2 DDX60L MXRA7 VDAC1 CPO GADD45A TRDMT1 RAB27B MBNL2 FRYL AGT DLC1
TRIM55 CNTLN SAMD11 CD200R1 KIF21A SAMSN1 EFNB2 HACE1 POLR1A KIF1A FAM178B TRAPPC9 CROT CERS6 ANAPC16 RIOK1 CD83 ESR1 SDCBP TM4SF4 SSBP2 GABRA1 NUB1 HDX ESRRB
THSD4 SLC12A6 ARFGEF2 PRCD PPM1E TVP23B ADD1 CHD2 GSE1 SLC17A2 CCDC91 PHYHIPL PRKCH TSHZ3 BMX PDE3A DUSP4 ARHGEF3 PAXIP1 LARP4 GRID2 SLC22A8 KCNH2 CASK GEMIN8
SYNPO ZNF668 ITM2B LRIT2 ANTXR2 RNASE7 MTA3 ID2 PLEKHA6 TRAF3IP2 THSD7A SMAD1 PRSS3 SH2D4B URM1 RARA DDAH1 WDR74 MAPK13 PTPRR PNP SLIT3 PSME3IP1 PDE11A CUBN
DDX39A SCLT1 SYCE1L MYH10 MSTN RAPGEF3 ACACA TRAK1 QTMAN TYRP1 USP44 CLDN12 TFDP2 SEPTIN6 ACTA2 INPP4B NECAB1 ANO3 SKIDA1 UNC13C DKK4 ATP11A LAPTM4B TASOR DAB2IP
NBN IMPG2 KIAA1614 CDK8 RHBG RSRC1 BIVM NRG1 OXR1 TRAPPC3L RBFOX2 ITGAV ZNF608 RUFY3 LDB2 ATXN1 ARHGEF28 ZFX CLPB RPRD1B MAP4K4 ACACB TYW1 EBF1 WDR20
TRIO CNTN4 NOMO1 LITAF NALCN MAGI2 ADGRB3 SCD5 TMT1A ARL13A SLC10A4 STEAP3 LIFR HOXC4 SNAPC1 DYRK4 TLR7 PPP2R5C VIP FMN2 BRD4 ELAVL2 PRSS12 GDF9 ANO1
SMIM18 ARFGEF1 ALKBH8 KCNT2 PPM1L COL11A1 FLT1 SPATS1 MYLK4 ADGRA3 SCHIP1 DIP2C JMJD1C PPP3CA B3GALT2 IGSF9B NAA35 SCML4 DRD2 FRMD7 RABEPK TRIQK RIMS1 IL20RB BBX
COX17 POU4F1 ZNF462 LRBA CABLES1 CCDC9B IQCJ-SCHIP1 PAMR1 RFPL2 PTCH1 SACS GATB ETS2 TAS2R16 BMPR1B CNTNAP4 ZFYVE27 VEZF1 TBL1X MAPKAP1 CSRNP3 NCOA7 MFSD6 CBX5 WDPCP
TWF2 AKR1D1 RMDN3 CADPS CCDC88C TGM2 DEFB131B B3GLCT COLEC11 DPY19L2 ATP2C1 MLLT10 GNL2 CHRNB4 DIAPH3 MYT1L POGZ KLF5 DUSP6 RANBP3 FILIP1L BCL11A ABLIM1 EBLN2 SLC37A3
WDR17 EYA1 DMD ESRRG TMEM108 PHLDB1 NRSN1 FAM193A TLE1 DMXL2 RTL9 PTS CACNG4 BFSP2 TEX44 LRRN4 ZFYVE16 ZNF148 TLE3 CERS3 RFTN1 TSPAN18 BRINP3 RGMB USO1
ZFHX4
